# PTP4A1

Organism: Homo sapiens
Source: miEAA, NPInter mature

microRNAs (183):
hsa-miR-100-5p hsa-miR-106b-3p hsa-miR-122-3p hsa-miR-1252-5p hsa-miR-126-3p hsa-miR-1272 hsa-miR-1276 hsa-miR-1277-3p hsa-miR-1284 hsa-miR-129-2-3p hsa-miR-1297 hsa-miR-1305 hsa-miR-130a-3p hsa-miR-130b-3p hsa-miR-1323 hsa-miR-1324 hsa-miR-138-2-3p hsa-miR-141-3p hsa-miR-142-3p hsa-miR-143-3p hsa-miR-144-3p hsa-miR-145-3p hsa-miR-150-3p hsa-miR-1537-3p hsa-miR-15a-3p
hsa-miR-15b-3p hsa-miR-16-1-3p hsa-miR-182-3p hsa-miR-186-3p hsa-miR-188-3p hsa-miR-192-3p hsa-miR-195-3p hsa-miR-196a-3p hsa-miR-199a-5p hsa-miR-199b-5p hsa-miR-19a-3p hsa-miR-19b-1-5p hsa-miR-200a-3p hsa-miR-200b-5p hsa-miR-200c-3p hsa-miR-202-3p hsa-miR-203a-3p hsa-miR-20a-3p hsa-miR-21-3p hsa-miR-2116-3p hsa-miR-218-1-3p hsa-miR-218-2-3p hsa-miR-221-3p hsa-miR-2355-5p hsa-miR-24-2-5p
hsa-miR-26a-2-3p hsa-miR-26b-3p hsa-miR-299-3p hsa-miR-29a-3p hsa-miR-29b-2-5p hsa-miR-29c-3p hsa-miR-301a-3p hsa-miR-301b-3p hsa-miR-302a-3p hsa-miR-302b-3p hsa-miR-302c-3p hsa-miR-302d-3p hsa-miR-302e hsa-miR-30a-3p hsa-miR-30b-3p hsa-miR-30c-1-3p hsa-miR-30c-2-3p hsa-miR-30d-3p hsa-miR-30e-3p hsa-miR-3119 hsa-miR-3129-5p hsa-miR-3143 hsa-miR-3145-3p hsa-miR-3148 hsa-miR-3163
hsa-miR-3167 hsa-miR-32-3p hsa-miR-320e hsa-miR-324-3p hsa-miR-335-3p hsa-miR-339-3p hsa-miR-33a-3p hsa-miR-340-3p hsa-miR-34a-3p hsa-miR-34c-5p hsa-miR-361-3p hsa-miR-362-3p hsa-miR-365a-3p hsa-miR-3666 hsa-miR-370-3p hsa-miR-371a-3p hsa-miR-372-3p hsa-miR-373-3p hsa-miR-374a-3p hsa-miR-374b-3p hsa-miR-374c-5p hsa-miR-377-3p hsa-miR-380-3p hsa-miR-410-3p hsa-miR-4273
hsa-miR-4275 hsa-miR-4279 hsa-miR-4288 hsa-miR-429 hsa-miR-4290 hsa-miR-4295 hsa-miR-4299 hsa-miR-4301 hsa-miR-4311 hsa-miR-4313 hsa-miR-4316 hsa-miR-4465 hsa-miR-449a hsa-miR-449b-3p hsa-miR-450b-3p hsa-miR-452-3p hsa-miR-454-3p hsa-miR-466 hsa-miR-495-3p hsa-miR-497-3p hsa-miR-499a-3p hsa-miR-500a-3p hsa-miR-507 hsa-miR-513a-3p hsa-miR-513c-5p
hsa-miR-514b-3p hsa-miR-518a-3p hsa-miR-5195-3p hsa-miR-519a-3p hsa-miR-520a-5p hsa-miR-520b-3p hsa-miR-520c-3p hsa-miR-520d-5p hsa-miR-520e-3p hsa-miR-527 hsa-miR-532-3p hsa-miR-542-3p hsa-miR-543 hsa-miR-548a-3p hsa-miR-548a-5p hsa-miR-548b-3p hsa-miR-548c-3p hsa-miR-548d-3p hsa-miR-548e-3p hsa-miR-548f-3p hsa-miR-548h-5p hsa-miR-548i hsa-miR-548j-5p hsa-miR-548o-3p hsa-miR-548w
hsa-miR-557 hsa-miR-559 hsa-miR-5590-3p hsa-miR-563 hsa-miR-568 hsa-miR-570-3p hsa-miR-576-3p hsa-miR-577 hsa-miR-583 hsa-miR-584-5p hsa-miR-590-3p hsa-miR-616-3p hsa-miR-625-3p hsa-miR-629-3p hsa-miR-632 hsa-miR-633 hsa-miR-641 hsa-miR-653-5p hsa-miR-654-3p hsa-miR-655-3p hsa-miR-660-5p hsa-miR-664a-3p hsa-miR-7-1-3p hsa-miR-7-2-3p hsa-miR-759
hsa-miR-767-3p hsa-miR-875-3p hsa-miR-876-5p hsa-miR-877-3p hsa-miR-888-3p hsa-miR-92a-1-5p hsa-miR-936 hsa-miR-944
